# Mouse 41 Vip

Organism: Mus musculus
Source: Enrichr library Allen Brain Atlas 10x scRNA 2021
Set type: marker genes of a cell type
Resource: https://portal.brain-map.org/

Up-regulated or higher (15):
Adra1b, Ap1s2, Cdh6, Csdc2, Enho, Fam184b, Gm17750, Gpd1, Igsf3, Intu, Mir670hg, Pde1c, Rgs8, Shisa8, Sorcs2

Down-regulated or lower (124):
- Csrnp3 (cysteine-serine-rich nuclear protein 3)
- Cdr1os (cerebellar degeneration related antigen 1, opposite strand)
- Tubb4a (tubulin, beta 4A class IVA)
- Mmp16 (matrix metallopeptidase 16)
- Cap2 (cyclase associated actin cytoskeleton regulatory protein 2)
- Ipo8 (importin 8)
- Rab2a (RAB2A, member RAS oncogene family)
- Sirpa (signal-regulatory protein alpha)
- Ncoa7 (nuclear receptor coactivator 7)
- Bsn (bassoon)
- Gria3 (glutamate receptor, ionotropic, AMPA3 (alpha 3))
- Cadm3 (cell adhesion molecule 3)
- Tenm4 (teneurin transmembrane protein 4)
- Cnksr2 (connector enhancer of kinase suppressor of Ras 2)
- Jakmip1 (janus kinase and microtubule interacting protein 1)
- Syt7 (synaptotagmin VII)
- Trio (triple functional domain (PTPRF interacting))
- B230209E15Rik (RIKEN cDNA B230209E15 gene)
- Arhgef9 (CDC42 guanine nucleotide exchange factor 9)
- Lrfn5 (leucine rich repeat and fibronectin type III domain containing 5)
- Cdc42bpa (CDC42 binding protein kinase alpha)
- Gramd1b (GRAM domain containing 1B)
- Bmerb1 (bMERB domain containing 1)
- Fut9 (fucosyltransferase 9)
- Pde1a (phosphodiesterase 1A, calmodulin-dependent)
- Stx1b (syntaxin 1B)
- Rangap1 (RAN GTPase activating protein 1)
- Kcnma1 (potassium large conductance calcium-activated channel, subfamily M, alpha member 1)
- Ppp2r2c (protein phosphatase 2, regulatory subunit B, gamma)
- Phf24 (PHD finger protein 24)
- Ralyl (RALY RNA binding protein-like)
- Arl6ip1 (ADP-ribosylation factor-like 6 interacting protein 1)
- Smim13 (small integral membrane protein 13)
- Ppfia2 (protein tyrosine phosphatase, receptor type, f polypeptide (PTPRF), interacting protein (liprin), alpha 2)
- Elavl4 (ELAV like RNA binding protein 4)
- Frrs1l (ferric-chelate reductase 1 like)
- Slc7a14 (solute carrier family 7 (cationic amino acid transporter, y+ system), member 14)
- Nedd4l (neural precursor cell expressed, developmentally down-regulated gene 4-like)
- Camk2b (calcium/calmodulin-dependent protein kinase II, beta)
- Hecw1 (HECT, C2 and WW domain containing E3 ubiquitin protein ligase 1)
- Spin1 (spindlin 1)
- Rtn4 (reticulon 4)
- Ncam2 (neural cell adhesion molecule 2)
- Dgki (diacylglycerol kinase, iota)
- Cdc50a (cell division cycle 50 P4-ATPase accessory subunit A)
- Frmpd4 (FERM and PDZ domain containing 4)
- Tuba4a (tubulin, alpha 4A)
- Dynlt2a2 (dynein light chain Tctex-type 2A2)
- Ntm (neurotrimin)
- Pcdh17 (protocadherin 17)
- Pgm2l1 (phosphoglucomutase 2-like 1)
- Spock1 (sparc/osteonectin, cwcv and kazal-like domains proteoglycan 1)
- Itm2b (integral membrane protein 2B)
- Map7d2 (MAP7 domain containing 2)
- Dnm1 (dynamin 1)
- Map2k4 (mitogen-activated protein kinase kinase 4)
- Ina (internexin neuronal intermediate filament protein, alpha)
- Srcin1 (SRC kinase signaling inhibitor 1)
- Chd9 (chromodomain helicase DNA binding protein 9)
- Epha5 (Eph receptor A5)
- Rapgef2 (Rap guanine nucleotide exchange factor (GEF) 2)
- Scd2 (stearoyl-Coenzyme A desaturase 2)
- Ccdc88a (coiled coil domain containing 88A)
- Kcnq3 (potassium voltage-gated channel, subfamily Q, member 3)
- Rbfox2 (RNA binding protein, fox-1 homolog (C. elegans) 2)
- Pak1 (p21 (RAC1) activated kinase 1)
- Psd3 (pleckstrin and Sec7 domain containing 3)
- Syt4 (synaptotagmin IV)
- Dmd (dystrophin, muscular dystrophy)
- St6galnac5 (ST6 (alpha-N-acetyl-neuraminyl-2,3-beta-galactosyl-1,3)-N-acetylgalactosaminide alpha-2,6-sialyltransferase 5)
- Eef1a2 (eukaryotic translation elongation factor 1 alpha 2)
- Scai (suppressor of cancer cell invasion)
- Sult4a1 (sulfotransferase family 4A, member 1)
- Ptk2b (PTK2 protein tyrosine kinase 2 beta)
- Zyg11b (zyg-ll family member B, cell cycle regulator)
- Gls (glutaminase)
- Tspyl1 (testis-specific protein, Y-encoded-like 1)
- Dlgap2 (DLG associated protein 2)
- Uhmk1 (U2AF homology motif (UHM) kinase 1)
- Zfp365 (zinc finger protein 365)
- Tmod2 (tropomodulin 2)
- Agbl4 (ATP/GTP binding protein-like 4)
- Bcl11a (BCL11 transcription factor A)
- Mctp1 (multiple C2 domains, transmembrane 1)
- Scn8a (sodium channel, voltage-gated, type VIII, alpha)
- Mprip (myosin phosphatase Rho interacting protein)
- Camk1d (calcium/calmodulin-dependent protein kinase ID)
- Prickle2 (prickle planar cell polarity protein 2)
- Map1a (microtubule-associated protein 1 A)
- Prkacb (protein kinase, cAMP dependent, catalytic, beta)
- Camk4 (calcium/calmodulin-dependent protein kinase IV)
- Trim9 (tripartite motif-containing 9)
- Uchl1 (ubiquitin carboxy-terminal hydrolase L1)
- Hsph1 (heat shock 105kDa/110kDa protein 1)
- Kcnq2 (potassium voltage-gated channel, subfamily Q, member 2)
- Pnma8b (PNMA family member 8B)
- Btbd9 (BTB domain containing 9)
- Add1 (adducin 1)
- Zmynd8 (zinc finger, MYND-type containing 8)
- Nrg3os (neuregulin 3, opposite strand)
- Enc1 (ectodermal-neural cortex 1)
- Sh3bgrl3 (SH3 domain binding glutamic acid-rich protein-like 3)
- Samd12 (sterile alpha motif domain containing 12)
- Prickle1 (prickle planar cell polarity protein 1)
- Cacna1c (calcium channel, voltage-dependent, L type, alpha 1C subunit)
- Inpp4a (inositol polyphosphate-4-phosphatase, type I)
- Ppp2r2b (protein phosphatase 2, regulatory subunit B, beta)
- Fam135b (family with sequence similarity 135, member B)
- Sh3gl2 (SH3-domain GRB2-like 2)
- Unc79 (unc-79 homolog)
- Sorbs2 (sorbin and SH3 domain containing 2)
- Ptprs (protein tyrosine phosphatase receptor type S)
- Tspan13 (tetraspanin 13)
- Slc8a1 (solute carrier family 8 (sodium/calcium exchanger), member 1)
- Tpi1 (triosephosphate isomerase 1)
- Baiap2 (brain-specific angiogenesis inhibitor 1-associated protein 2)
- Slc2a3 (solute carrier family 2 (facilitated glucose transporter), member 3)
- Lpgat1 (lysophosphatidylglycerol acyltransferase 1)
- Ssbp2 (single-stranded DNA binding protein 2)
- Scn2b (sodium channel, voltage-gated, type II, beta)
- Cers6 (ceramide synthase 6)
- Tppp (tubulin polymerization promoting protein)
- Spag5 (sperm associated antigen 5)
- Dock9 (dedicator of cytokinesis 9)
